Organism: Mus musculus
Source: MSigDB 2026.2.Mm, Mammalian Phenotype Ontology

Members (17):
- Mpzl2 (myelin protein zero-like 2)
- Baiap2l2 (BAI1-associated protein 2-like 2)
- Thrb (thyroid hormone receptor beta)
- Tnfrsf11b (tumor necrosis factor receptor superfamily, member 11b (osteoprotegerin))
- Ntrk2 (neurotrophic tyrosine kinase, receptor, type 2)
- Cib2 (calcium and integrin binding family member 2)
- Gabrb3 (GABRB3, gamma-aminobutyric acid type A receptor subunit beta 3)
- Ceacam16 (CEA cell adhesion molecule 16)
- Tshr (thyroid stimulating hormone receptor)
- Pou4f3 (POU domain, class 4, transcription factor 3)
- Pjvk (pejvakin)
- Pknox2 (Pbx/knotted 1 homeobox 2)
- Atp2b2 (ATPase, Ca++ transporting, plasma membrane 2)
- Lrig1 (leucine-rich repeats and immunoglobulin-like domains 1)
- Kcnma1 (potassium large conductance calcium-activated channel, subfamily M, alpha member 1)
- Plscr5 (phospholipid scramblase family, member 5)
- Osbpl2 (oxysterol binding protein-like 2)

Gene list: MP_ABNORMAL_DISTORTION_PRODUCT_OTOACOUSTIC_EMISSION_THRESHOLD
any anomaly in the sound pressure required to evoke distortion product emission signal reliably above the noise noise level
Exact source: MP:0014405
